UNC1021
Homo sapiens, Probes & Drugs

Targets (5):
- L3MBTL1 (L3MBTL histone methyl-lysine binding protein 1): biochemical pActivity 5.52
- L3MBTL3 (L3MBTL histone methyl-lysine binding protein 3): biochemical pActivity 6.78
- L3MBTL4 (L3MBTL histone methyl-lysine binding protein 4): biochemical pActivity 4.8
- MBTD1 (mbt domain containing 1): biochemical pActivity 4.96
- TP53BP1 (tumor protein p53 binding protein 1): biochemical pActivity 4.77
